# gustatory receptor neuron of the labellum

Organism: Drosophila melanogaster
Source: Alliance of Genome Resources curated wild-type expression

Gustatory receptor neuron that innervates the adult labellum. It projects to distinct regions in the subesophageal zone, which include the anterior maxillary, posterior maxillary and labellar sensory centers, via specific terminal branches.

Genes expressed here (16):
- Gr33a (Gustatory receptor 33a): (adult stage, immunohistochemistry) PMID:19765987; (adult stage, in situ reporter) PMID:19765987; 1 more
- Ir76b (Ionotropic receptor 76b): (adult stage, in situ reporter) PMID:29231818
- fru (fruitless): (adult stage, in situ reporter) PMID:15959468
- ppk23 (pickpocket 23): (adult stage, in situ reporter) PMID:29276056
- Ube3a (Ubiquitin protein ligase E3A): (adult stage, in situ reporter) PMID:24013593
- trpl (transient receptor potential-like): (adult stage, in situ reporter) PMID:24013593; (adult stage, immunohistochemistry) PMID:24013593
- Pdp1 (PAR-domain protein 1): (adult stage, immunohistochemistry) PMID:20153192
- Ir25a (Ionotropic receptor 25a): (adult stage, in situ reporter) PMID:29276056; (adult stage, in situ reporter) PMID:29231818; 1 more
- Poxn (Pox neuro): (adult stage, in situ reporter) PMID:12421707
- elav (embryonic lethal abnormal vision): (adult stage, immunohistochemistry) PMID:20153192
- Gr68a (Gustatory receptor 68a): (adult stage, in situ reporter) PMID:18802468
- Gr93a (Gustatory receptor 93a): (adult stage, in situ reporter) PMID:19246397
- mtt (mangetout): (adult stage, in situ reporter) PMID:19564899; (adult stage, RNA in situ) PMID:19564899
- ktub (king tubby): (adult stage, immunohistochemistry) PMID:24068974
- Gr66a (Gustatory receptor 66a): (adult stage, in situ reporter) PMID:19246397; (adult stage, RNA in situ) PMID:19765987
- alka (alkaliphile): (adult stage, immunohistochemistry) PMID:36941450; (adult stage, in situ reporter) PMID:36941450

Further genes annotated to more specific terms (9):
fuss, Gr22f, Gr59c, Gr5a, Gr64f, Ir7c, Ir94e, ppk28, ppk29

Identifier: FBbt:00110887
Parent terms: is a adult labial sensory neuron; is a adult gustatory receptor neuron; part of peripheral nervous system
Child terms with annotated genes: labellar taste bristle chemosensory neuron (14)
